GO term: regulation of RNA biosynthetic process
Species: Canis lupus familiaris
Database: Gene Ontology annotations
Description: Any process that modulates the frequency, rate or extent of RNA biosynthetic process.
Identifier: GO:2001141
Synonyms: regulation of RNA anabolism; regulation of RNA biosynthesis; regulation of RNA formation; regulation of RNA synthesis
Parent terms: is a regulation of macromolecule biosynthetic process; is a regulation of RNA metabolic process
Regulates: regulates RNA biosynthetic process
Child terms with annotated genes: regulation of DNA-templated transcription (2455); regulation of termination of DNA-templated transcription (9); regulation of single stranded viral RNA replication via double stranded DNA intermediate (6); negative regulation of RNA biosynthetic process (840); positive regulation of RNA biosynthetic process (1116)
Aspect: biological process
Further genes annotated only to more specific terms: 2458
Evidence codes: IEA electronic annotation

Genes annotated directly (2):
- MITF (melanocyte inducing transcription factor): involved in, IEA
- MED1 (mediator complex subunit 1): involved in, IEA
